# termination of RNA polymerase II transcription, exosome-dependent

Organism: Saccharomyces cerevisiae S288C
Source: Gene Ontology annotations
Aspect: biological process
Evidence codes: IDA direct assay; IEA electronic annotation; IGI genetic interaction; IMP mutant phenotype

The process in which transcription of nonpolyadenylated RNA polymerase II transcripts is terminated; coupled to the maturation of the RNA 3'-end.

Genes annotated directly (7):
- PCF11 (Pcf11p): involved in, IMP PMID:12819204
- PTI1 (cleavage polyadenylation factor subunit PTI1): involved in, IMP PMID:12773397
- NAB3 (Nab3p): involved in, IDA PMID:16427013
- RAT1 (ssRNA exonuclease RAT1): involved in, IGI with XRN1 PMID:19818713; IMP PMID:19818713
- NRD1 (Nrd1 complex RNA-binding subunit): involved in, IDA PMID:16427013
- SSU72 (RNA polymerase II subunit A C-terminal domain phosphatase): involved in, IMP PMID:12819204; IMP PMID:12944462
- RNT1 (ribonuclease III): involved in, IDA PMID:19818713; IMP PMID:19818713; IEA

Identifier: GO:0030847
Synonyms: termination of RNA polymerase II transcription, poly(A)-independent; transcription termination from Pol II promoter, poly(A)-independent; transcription termination from Pol II promoter, RNA polymerase(A)-independent
Parent terms: is a termination of RNA polymerase II transcription
